Organism: Homo sapiens
Source: CellMarker 2.0
Tissue: Oviduct
Condition: normal

Marker genes (1):
- CD3E (CD3 epsilon subunit of T-cell receptor complex): experiment (PMID 33852846)

Cell type: Natural killer cell, Oviduct
Cell Ontology: CL:0000623
Papers: Single-cell transcriptomics identifies gene expression networks driving differentiation and tumorigenesis in the human fallopian tube. Cell reports 2021 (PMID 33852846)
